# prostaglandin D2 signaling pathway

Organism: Rattus norvegicus
Source: Rat Genome Database Pathway Ontology annotations
Evidence codes: ISO sequence orthology

Prostaglandin D2 signaling exerts important functions in the central nervous system (CNS) that among others, include the regulation of sleep and the perception of pain. The two D2 receptors are G-protein coupled receptors (GPCR).

Genes annotated directly: ISO from SMPDB (6):
- Gnas (GNAS complex locus)
- Gnb1 (G protein subunit beta 1)
- Gng12 (G protein subunit gamma 12)
- Prkacb (protein kinase cAMP-activated catalytic subunit beta)
- Ptgdr (prostaglandin D2 receptor)
- Adcy2 (adenylate cyclase 2)

Identifier: PW:0001530
Parent terms: is a prostaglandin signaling pathway
